Compound: OXICONAZOLE
Species: Homo sapiens
Database: Probes & Drugs

Targets (44):
- NR1I2 (nuclear receptor subfamily 1 group I member 2): partial agonist
- SKA: biochemical pActivity 5.71
- ADORA3 (adenosine A3 receptor): biochemical pActivity 6.05; cellular pActivity 6.32
- AR (androgen receptor): biochemical pActivity 6.77
- RORC (RAR related orphan receptor C): biochemical pActivity 4.53
- LMNA (lamin A/C): biochemical pActivity 4.9
- CHRM2 (cholinergic receptor muscarinic 2): biochemical pActivity 4.92
- ADRA2A (adrenoceptor alpha 2A): biochemical pActivity 5.11; cellular pActivity 5.6
- HTR2A (5-hydroxytryptamine receptor 2A): cellular pActivity 5.65
- ADRA1A (adrenoceptor alpha 1A): cellular pActivity 5.16
- PGR (progesterone receptor): biochemical pActivity 5.53
- USP2 (ubiquitin specific peptidase 2): biochemical pActivity 4.6
- ERG11: inhibitor
- SLC6A4 (solute carrier family 6 member 4): biochemical pActivity 5.57; cellular pActivity 6.24
- MAPK1 (mitogen-activated protein kinase 1): biochemical pActivity 4.95
- CYP3A4 (cytochrome P450 family 3 subfamily A member 4): biochemical pActivity 6.7; cellular pActivity 7.05
- HRH3 (histamine receptor H3): biochemical pActivity 4.93
- CYP2C9 (cytochrome P450 family 2 subfamily C member 9): cellular pActivity 5.52
- CHRM3 (cholinergic receptor muscarinic 3): cellular pActivity 5.68
- ACHE (acetylcholinesterase (Yt blood group)): cellular pActivity 5.33
- ADRA2C (adrenoceptor alpha 2C): cellular pActivity 5.8
- TBXAS1 (thromboxane A synthase 1): cellular pActivity 6.21
- HTR1A (5-hydroxytryptamine receptor 1A): biochemical pActivity 4.91; cellular pActivity 5.38
- ADRB3 (adrenoceptor beta 3): cellular pActivity 5.38
- DRD1 (dopamine receptor D1): biochemical pActivity 5.18; cellular pActivity 5.53
- MAPT (microtubule associated protein tau): biochemical pActivity 4.7
- OPRD1 (opioid receptor delta 1): cellular pActivity 5.51
- TBXA2R (thromboxane A2 receptor): cellular pActivity 5.18
- PTGS1 (prostaglandin-endoperoxide synthase 1): biochemical pActivity 5.13
- PDE4A (phosphodiesterase 4A): biochemical pActivity 4.87
- IDO1 (indoleamine 2,3-dioxygenase 1): biochemical pActivity 4.55
- SLC6A3 (solute carrier family 6 member 3): biochemical pActivity 5.58; cellular pActivity 5.63
- CYP2C19 (cytochrome P450 family 2 subfamily C member 19): cellular pActivity 7.4
- ADRA2B (adrenoceptor alpha 2B): cellular pActivity 5.61
- ERG7: inhibitor
- CYP2D6 (cytochrome P450 family 2 subfamily D member 6 (gene/pseudogene)): cellular pActivity 6.0
- SLC6A2 (solute carrier family 6 member 2): biochemical pActivity 5.63; cellular pActivity 5.72
- CHRM1 (cholinergic receptor muscarinic 1): cellular pActivity 5.33
- TACR2 (tachykinin receptor 2): cellular pActivity 5.73
- OPRM1 (opioid receptor mu 1): biochemical pActivity 5.51
- HTR2B (5-hydroxytryptamine receptor 2B): cellular pActivity 5.44
- KCNH2 (potassium voltage-gated channel subfamily H member 2): biochemical pActivity 5.38
- ABCB11 (ATP binding cassette subfamily B member 11): cellular pActivity 4.31
- DRD3 (dopamine receptor D3): biochemical pActivity 5.36; cellular pActivity 5.94
